Disease: microcephaly, seizures, and developmental delay
Species: Saccharomyces cerevisiae S288C
Database: Alliance of Genome Resources disease annotations
Description: A developmental and epileptic encephalopathy characterized by microcephaly, infantile onset of seizures and developmental delay that has material basis in homozygous or compound heterozygous mutation in the PNKP gene on chromosome 19q13.
Identifier: DOID:0080457
Synonyms: DEE10; developmental and epileptic encephalopathy 10; early infantile epileptic encephalopathy 10; EIEE10; MCSZ
Parent terms: is a early infantile epileptic encephalopathy; is a autosomal recessive disease; is a developmental and epileptic encephalopathy; is a microcephaly; is a visual epilepsy; is a Developmental Disabilities
Evidence codes: IEA electronic annotation

Associated genes (1):
- TPP1 (polynucleotide 3'-phosphatase): implicated via orthology, IEA based on PNKP (Hsa)
